Organism: Homo sapiens
Source: DGIdb

Targets (20):
- AOC3 (amine oxidase copper containing 3): TTD, TdgClinicalTrial
- ATAD5 (ATPase family AAA domain containing 5): DTC
- CYP1A2 (cytochrome P450 family 1 subfamily A member 2): DTC
- CYP2C19 (cytochrome P450 family 2 subfamily C member 19): DTC
- CYP2C9 (cytochrome P450 family 2 subfamily C member 9): DTC
- CYP2D6 (cytochrome P450 family 2 subfamily D member 6 (gene/pseudogene)): DTC
- CYP3A4 (cytochrome P450 family 3 subfamily A member 4): DTC
- EHMT2 (euchromatic histone lysine methyltransferase 2): DTC
- HLA-DRB1 (major histocompatibility complex, class II, DR beta 1): PharmGKB
- HSPA4 (heat shock protein family A (Hsp70) member 4): NCI
- KDM4E (lysine demethylase 4E): DTC
- MMP9 (matrix metallopeptidase 9): PharmGKB
- NPC1 (NPC intracellular cholesterol transporter 1): DTC
- PKM (pyruvate kinase M1/2): DTC
- PPARD (peroxisome proliferator activated receptor delta): DTC
- RAB9A (RAB9A, member RAS oncogene family): DTC
- SMN1 (survival of motor neuron 1, telomeric): DTC
- SMN2 (survival of motor neuron 2, centromeric): DTC
- THPO (thrombopoietin): DTC
- TP53 (tumor protein p53): DTC

Compound: HYDRALAZINE
